# increased susceptibility to viral infection

Organism: Caenorhabditis elegans
Source: WormBase phenotype annotations

Animals are more prone to infection by virus compared to control animals.

Genes whose perturbation gives this phenotype (134):
- F20D6.8 (GTP-binding protein Rheb): (RNAi) WBPaper00066364
- nurf-1 (Bromo domain-containing protein;Bromodomain-containing protein;DDT domain-containing protein;Nucleosome-remodeling factor subunit NURF301;Nucleosome-remodeling factor subunit NURF301-like): (RNAi) WBPaper00066364
- mut-7 (Exonuclease mut-7): (allele) WBPaper00038088
- wve-1 (WH2 domain-containing protein;Wiskott-Aldrich syndrome protein family member): (RNAi) WBPaper00066364
- W01G7.4 (putative RNA polymerase II nuclear localization protein SLC7A6OS): (RNAi) WBPaper00066364
- npr-34 (G-protein coupled receptors family 1 profile domain-containing protein): (RNAi) WBPaper00066364
- col-94 (Nematode cuticle collagen N-terminal domain-containing protein): (RNAi) WBPaper00066364
- tex-2 (SMP-LTD domain-containing protein): (RNAi) WBPaper00066364
- ZK1236.1 (Translation factor GUF1 homolog, mitochondrial): (RNAi) WBPaper00066364
- R03C1.1 (Cell wall protein DAN4): (RNAi) WBPaper00066364
- dnj-12 (DNaJ domain (prokaryotic heat shock protein)): (RNAi) WBPaper00066364
- enu-3.2 (ENhancer of Uncoordination): (RNAi) WBPaper00066364
- Y48G1C.8 (DUF7747 domain-containing protein): (RNAi) WBPaper00066364
- try-7 (Peptidase S1 domain-containing protein): (RNAi) WBPaper00066364
- F20D6.5 (CHK kinase-like domain-containing protein): (RNAi) WBPaper00066364
- sqv-1 (UDP-glucuronate decarboxylase): (RNAi) WBPaper00066364
- F39B2.14 (ncRNA): (RNAi) WBPaper00066364
- vha-7 (V-type proton ATPase 116 kDa subunit a 4): (RNAi) WBPaper00066364
- daz-1 (DAZ protein 1): (RNAi) WBPaper00066364
- prx-2 (RING-type E3 ubiquitin transferase (cysteine targeting)): (RNAi) WBPaper00066364
- isw-1 (Chromatin-remodeling complex ATPase chain isw-1): (RNAi) WBPaper00066364
- wht-8 (ABC transporter domain-containing protein): (RNAi) WBPaper00066364
- ppfr-1 (Serine/threonine-protein phosphatase 4 regulatory subunit 1): (RNAi) WBPaper00066364
- wsp-1 (CRIB domain-containing protein): (RNAi) WBPaper00066364
- T22C8.4 (C2H2-type domain-containing protein): (RNAi) WBPaper00066364
- nhl-1 (RING finger protein nhl-1;RING-type domain-containing protein): (RNAi) WBPaper00066364
- ivph-3 (Inappropriate Vulval cell Proliferation Homolog): (RNAi) WBPaper00066364
- ntl-9 (CCR4-NOT transcription complex subunit 9): (RNAi) WBPaper00066364
- Y71H2AM.6 (DNA/pantothenate metabolism flavoprotein C-terminal domain-containing protein;Myotubularin phosphatase domain-containing protein): (RNAi) WBPaper00066364
- T14G11.1 (Membrane-associated protein): (RNAi) WBPaper00066364
- F21H7.5 (Major sperm protein): (RNAi) WBPaper00066364
- clec-265 (C-type lectin domain-containing protein): (RNAi) WBPaper00066364
- B0281.1 (uncharacterized protein): (RNAi) WBPaper00066364
- rnf-113 (putative E3 ubiquitin-protein ligase rnf113): (RNAi) WBPaper00066364
- Y37H9A.5 (uncharacterized protein): (RNAi) WBPaper00066364
- edc-4 (FHA domain-containing protein): (RNAi) WBPaper00066364
- enu-3.3 (ENhancer of Uncoordination): (RNAi) WBPaper00066364
- pfk-1.1 (ATP-dependent 6-phosphofructokinase 1): (RNAi) WBPaper00066364
- lgg-1 (Protein lgg-1): (RNAi) WBPaper00066364
- srz-48 (Serpentine Receptor, class Z): (RNAi) WBPaper00066364
- nhr-2 (Nuclear hormone receptor family member nhr-2): (RNAi) WBPaper00066364
- enu-3.6 (ENhancer of Uncoordination): (RNAi) WBPaper00066364
- alh-4 (Aldehyde dehydrogenase): (RNAi) WBPaper00066364
- ztf-28 (C2H2-type domain-containing protein): (RNAi) WBPaper00066364
- gpdh-2 (Glycerol-3-phosphate dehydrogenase;putative glycerol-3-phosphate dehydrogenase 2): (RNAi) WBPaper00066364
- cutl-21 (ZP domain-containing protein): (RNAi) WBPaper00066364
- math-20 (MATH domain-containing protein): (RNAi) WBPaper00066364
- sqt-2 (Nematode cuticle collagen N-terminal domain-containing protein): (RNAi) WBPaper00066364
- rde-8 (RNase NYN domain-containing protein): (allele) WBPaper00046393
- taf-9 (Transcription initiation factor TFIID subunit 9): (RNAi) WBPaper00066364
- tmem-107 (Transmembrane protein 107): (RNAi) WBPaper00066364
- cdc-42 (Cell division control protein 42 homolog): (RNAi) WBPaper00066364
- drh-1 (Helicase ATP-binding domain-containing protein;RNA helicase): (allele) WBPaper00044323
- F55A11.8 (Reverse transcriptase domain-containing protein): (RNAi) WBPaper00066364
- npp-19 (Nucleoporin NUP35): (RNAi) WBPaper00066364
- unk-1 (C3H1-type domain-containing protein): (RNAi) WBPaper00066364
- Y71H2AM.20 (Serine/threonine-protein phosphatase 2A activator): (RNAi) WBPaper00066364
- cus-2 (17S U2 SnRNP complex component HTATSF1): (RNAi) WBPaper00066364
- rde-2 (CABIT domain-containing protein;SH2 domain-containing protein): (allele) WBPaper00038088
- dnj-19 (DNaJ domain (prokaryotic heat shock protein)): (RNAi) WBPaper00066364
- M05D6.3 (Tyrosine-protein phosphatase domain-containing protein): (RNAi) WBPaper00066364
- lsy-2 (Zinc finger protein lsy-2): (RNAi) WBPaper00066364
- C50F2.4 (DUF281 domain-containing protein): (RNAi) WBPaper00066364
- Y54E2A.4 (Activating signal cointegrator 1 complex subunit 3;SEC63 domain-containing protein): (RNAi) WBPaper00066364
- hpk-1 (Homeodomain-interacting protein kinase 1): (RNAi) WBPaper00066364
- H34I24.1 (Conserved secreted protein): (RNAi) WBPaper00066364
- lin-9 (Protein lin-9): (RNAi) WBPaper00066364
- thoc-2 (THO complex subunit 2): (RNAi) WBPaper00066364
- cab-1 (Protein cab-1): (RNAi) WBPaper00066364
- rsd-6 (Tudor domain-containing protein): (RNAi) WBPaper00066364
- Y38C1AB.1 (N-acetylgalactosaminide beta-1,3-galactosyltransferase): (RNAi) WBPaper00066364
- Y38C1AB.5 (N-acetylgalactosaminide beta-1,3-galactosyltransferase): (RNAi) WBPaper00066364
- clsp-1 (Claspin): (RNAi) WBPaper00066364
- prpf-4 (Serine/threonine-protein kinase PRP4 homolog): (RNAi) WBPaper00066364
- R186.8 (39S ribosomal protein L33, mitochondrial): (RNAi) WBPaper00066364
- rde-1 (Piwi domain-containing protein): (allele) WBPaper00038088; (RNAi) WBPaper00066364
- math-28 (MATH domain-containing protein): (RNAi) WBPaper00066364
- glrx-5 (Glutaredoxin-related protein 5, mitochondrial): (RNAi) WBPaper00066364
- ZK809.8 (Cardiac phospholamban): (RNAi) WBPaper00066364
- oaz-1 (Ornithine decarboxylase antizyme): (RNAi) WBPaper00066364
- trpa-2 (Ion_trans domain-containing protein): (RNAi) WBPaper00066364
- srx-34 (G-protein coupled receptors family 1 profile domain-containing protein): (RNAi) WBPaper00066364
- ndx-4 (Bis(5'-nucleosyl)-tetraphosphatase): (RNAi) WBPaper00066364
- cfim-1 (Cleavage and polyadenylation specificity factor subunit 5): (RNAi) WBPaper00066364
- col-51 (Nematode cuticle collagen N-terminal domain-containing protein): (RNAi) WBPaper00066364
- anc-1 (Calponin-homology (CH) domain-containing protein;KASH domain-containing protein;Nuclear anchorage protein 1): (RNAi) WBPaper00066364
- C39B5.14 (Fungal lipase-type domain-containing protein): (RNAi) WBPaper00066364
- plx-2 (Plexin-2): (RNAi) WBPaper00066364
- F57B1.6 (CASP-like protein;Serpentine Receptor, class T): (RNAi) WBPaper00066364
- top-1 (DNA topoisomerase 1): (RNAi) WBPaper00066364
- attf-6 (AT hook Transcription Factor family): (RNAi) WBPaper00066364
- col-61 (Nematode cuticle collagen N-terminal domain-containing protein): (RNAi) WBPaper00066364
- K01G5.10 (Haloacid dehalogenase-like hydrolase domain-containing protein 3): (RNAi) WBPaper00066364
- lsm-1 (U6 snRNA-associated Sm-like protein LSm1): (RNAi) WBPaper00066364
- M02F4.2 (Nucleotid_trans domain-containing protein): (RNAi) WBPaper00066364
- phaf-1 (PHAF1 protein T01G9.2): (RNAi) WBPaper00066364
- otub-2 (ubiquitinyl hydrolase 1): (RNAi) WBPaper00066364
- slc-25A42 (Mitochondrial coenzyme A transporter SLC25A42): (RNAi) WBPaper00066364
- T06A10.2 (uncharacterized protein): (RNAi) WBPaper00066364
- prcc-1 (Proline-rich protein PRCC): (RNAi) WBPaper00066364
- mtk-1 (Protein kinase domain-containing protein): (RNAi) WBPaper00066364
- F55D12.1 (uncharacterized protein): (RNAi) WBPaper00066364
- ugt-19 (glucuronosyltransferase): (RNAi) WBPaper00066364
- K11H3.3 (Putative tricarboxylate transport protein, mitochondrial): (RNAi) WBPaper00066364
- set-4 (Histone-lysine N-methyltransferase Suv4-20): (RNAi) WBPaper00066364
- erp-44.3 (Thioredoxin domain-containing protein): (RNAi) WBPaper00066364
- mys-1 (Histone acetyltransferase Tip60 homolog): (RNAi) WBPaper00066364
- sre-3 (Serpentine Receptor, class E (Epsilon)): (RNAi) WBPaper00066364
- rde-4 (DRBM domain-containing protein): (allele) WBPaper00038088
- pfd-5 (putative prefoldin subunit 5): (RNAi) WBPaper00066364
- Y37B11A.3 (Citrate transport protein): (RNAi) WBPaper00066364
- fbxb-85 (F-box domain-containing protein): (RNAi) WBPaper00066364
- math-19 (MATH domain-containing protein): (RNAi) WBPaper00066364
- R186.3 (ADP-ribosylation factor-related protein 1): (RNAi) WBPaper00066364
- lido-12 (LIn-8 Domain containing): (RNAi) WBPaper00066364
- bus-4 (N-acetylgalactosaminide beta-1,3-galactosyltransferase): (RNAi) WBPaper00066364
- usp-48 (Ubiquitin carboxyl-terminal hydrolase usp-48): (RNAi) WBPaper00066364
- ttx-7 (Inositol monophosphatase ttx-7): (RNAi) WBPaper00066364
- enu-3.5 (ENhancer of Uncoordination): (RNAi) WBPaper00066364
- C41H7.9 (Movement protein): (RNAi) WBPaper00066364
- spp-23 (Saposin B-type domain-containing protein): (RNAi) WBPaper00066364
- T19D7.7 (Lipase_GDSL domain-containing protein): (RNAi) WBPaper00066364
- ech-3 (Enoyl-CoA hydratase): (RNAi) WBPaper00066364
- F35C11.2 (Tyrosine-protein phosphatase domain-containing protein): (RNAi) WBPaper00066364
- epg-5 (Ectopic P granules protein 5): (RNAi) WBPaper00066364
- col-92 (Nematode cuticle collagen N-terminal domain-containing protein): (RNAi) WBPaper00066364
- flp-1 (SQPNFLRF-amide): (RNAi) WBPaper00066364
- D1046.2 (C2H2-type domain-containing protein): (RNAi) WBPaper00066364
- ekl-1 (Tudor domain-containing protein): (RNAi) WBPaper00066364
- col-93 (Nematode cuticle collagen N-terminal domain-containing protein): (RNAi) WBPaper00066364
- nrfl-1 (Na(+)/H(+) exchange regulatory cofactor-like protein nrfl-1): (RNAi) WBPaper00066364
- gei-1 (START domain-containing protein): (RNAi) WBPaper00066364
- daf-3 (Smad protein daf-3): (RNAi) WBPaper00066364
- R31.2 (ANK_REP_REGION domain-containing protein;Ubiquitin-like domain-containing protein): (RNAi) WBPaper00066364

Identifier: WBPhenotype:0002252
Parent terms: is a pathogen susceptibility increased
